Gene set: mevalonate pathway
Species: Homo sapiens
Database: Harmonizome dataset HumanCyc Pathways
Link: http://humancyc.org/HUMAN/NEW-IMAGE?type=PATHWAY&object=PWY-922
Set type: pathway
Association: protein-pathway associations from curated pathways
Measurement: association by literature curation

Genes (10):
ACAT2, HMGCS2, PMVK, HMGCR, MVD, IDI2, IDI1, MVK, ACAT1, HMGCS1
